# olfactory bulb development

Organism: Gallus gallus
Source: Gene Ontology annotations
Aspect: biological process
Evidence codes: IEA electronic annotation; ISS sequence or structural similarity

The progression of the olfactory bulb over time from its initial formation until its mature state. The olfactory bulb coordinates neuronal signaling involved in the perception of smell. It receives input from the sensory neurons and outputs to the olfactory cortex.

Genes annotated directly (1):
- AGTPBP1 (ATP/GTP binding protein 1): involved in, ISS

Genes annotated directly: involved in, IEA (10):
CSF1R, KIF14, LOC107056377, LRRK2, SALL1, SALL3, SALL4, SLIT2, ZIC1, ZIC3

Further genes annotated to more specific terms (2):
ROBO1, ERBB4

Identifier: GO:0021772
Parent terms: is a animal gross anatomical part developmental process; part of olfactory lobe development
Child terms with annotated genes: olfactory bulb interneuron differentiation (3); tangential migration from the subventricular zone to the olfactory bulb (3); olfactory bulb mitral cell layer development (1)
